GO term: nucleus (part 2 of 9)
Species: Arabidopsis thaliana
Database: Gene Ontology annotations
Description: A membrane-bounded organelle of eukaryotic cells in which chromosomes are housed and replicated. In most cells, the nucleus contains all of the cell's chromosomes except the organellar chromosomes, and is the site of RNA synthesis and processing. In some species, or in specialized cell types, RNA metabolism or DNA replication may be absent.
Identifier: GO:0005634
Synonyms: cell nucleus
Parent terms: is a intracellular membrane-bounded organelle
Child terms with annotated genes: nuclear envelope (172); nuclear microtubule (12); nuclear lumen (1101); germ cell nucleus (6); megasporocyte nucleus (9); primary endosperm nucleus (1); generative cell nucleus (3); microsporocyte nucleus (1); nuclear protein-containing complex (917)
Aspect: cellular component
Evidence codes: EXP inferred from experiment; HDA high-throughput direct assay; IBA biological aspect of ancestor; IC inferred by curator; IDA direct assay; IEA electronic annotation; IMP mutant phenotype; IPI physical interaction; ISM sequence model; ISS sequence or structural similarity; NAS non-traceable author statement; TAS traceable author statement

Genes annotated directly, continued:
- AT4G25620: located in, IDA PMID:38242155
- AT3G22490: is active in, IBA | located in, IDA PMID:12175017; IDA PMID:25005920; IEA
- MYB28: located in, IDA PMID:17521412; IEA; ISM
- GC5: located in, HDA PMID:14617066
- AT5G22920: is active in, IBA | located in, EXP PMID:26508764; IEA; ISM
- SWI3C: located in, IPI PMID:36471048; IEA; ISM
- CPSF160: is active in, IBA | located in, IDA PMID:16897494; IDA PMID:19573236; IEA; ISM
- AT1G72490: located in, IDA PMID:32130643; IEA
- ABO3: is active in, IBA | located in, IDA PMID:20487379; IEA; ISM
- AT1G02816: is active in, IBA | located in, IDA PMID:37631202
- KIN2: located in, HDA PMID:15610358
- DMC1: located in, IDA PMID:17785529; IEA; ISM
- iqd32: located in, EXP PMID:28115582; HDA PMID:28887381; IEA
- GPX2: located in, IDA PMID:20406884; IEA
- PTM: located in, IDA PMID:21934661; IEA; ISM
- SCL14: is active in, IBA | located in, IDA PMID:18984675; IEA; ISM
- AT5G14530: located in, IDA PMID:27968983; IEA; ISM
- BARD1: located in, IDA PMID:16957774; IDA PMID:18591352; IEA; ISM
- AT5G64600 (O-fucosyltransferase family protein): located in, HDA PMID:15610358
- DBP1 (DNA-binding protein phosphatase 1): located in, IDA PMID:22021419; IEA; ISM
- AT5G15480: located in, IDA PMID:31427085; ISM
- ATXR6: is active in, IBA | located in, IDA PMID:16771839; IEA; ISM
- AT3G21290 (dentin sialophosphoprotein-like protein): is active in, IBA | located in, IDA PMID:32636339; ISM
- SNRK2.3 (sucrose nonfermenting 1(SNF1)-related protein kinase 2.3): is active in, IBA | located in, IDA PMID:19880399; IEA
- NFU5: located in, HDA PMID:28887381
- Fes1A: located in, IDA PMID:21443605
- WIP5: is active in, IBA | located in, IDA PMID:20541552; IEA; ISM
- KNU (C2H2 and C2HC zinc fingers superfamily protein): is active in, IBA | located in, IDA PMID:29298836; IEA
- HTA9: is active in, IBA | located in, HDA PMID:28887381; IEA; ISM
- PHYA: located in, IDA PMID:12119377; IDA PMID:21969386
- CYCA1;2: is active in, IBA | located in, IDA PMID:15557098; IEA; ISM
- AT5G11340: located in, IDA PMID:32461302
- PRMT4A (protein arginine methyltransferase 4A): located in, IDA PMID:18660432; IEA
- RR5: is active in, IBA | located in, IDA PMID:18642946; IEA
- AT5G65590: is active in, IBA | located in, IDA PMID:23453954; IEA; ISM
- KIN10: located in, EXP PMID:18931139; IDA PMID:21235649; IDA PMID:23229550; IDA PMID:24600465; 8 more
- AT1G54290 (Translation initiation factor SUI1 family protein): located in, HDA PMID:28887381
- FHY3: located in, IDA PMID:11889039; IDA PMID:18715961; IDA PMID:18722184; IEA; 1 more
- UNE12: is active in, IBA | located in, IDA PMID:34904673; IEA; ISM
- DUO1: is active in, IBA | located in, IDA PMID:15694308; IEA; ISM
- AUG3: located in, IDA PMID:14505352; ISM
- PRORP3: located in, IDA PMID:20473316; IEA
- RIN13: located in, IDA PMID:32446355; IEA; ISM
- OMT1: located in, HDA PMID:15610358; IDA PMID:32354877; IEA
- AT1G65070: located in, HDA PMID:14617066; ISM
- XCP1: located in, HDA PMID:14617066
- AT1G72860: located in, IDA PMID:33924478
- AT3G48510: located in, IDA PMID:31159296
- AT1G63770 (Peptidase M1 family protein): located in, HDA PMID:28887381; ISM
- ILA: located in, HDA PMID:28887381; ISM
- GORK: located in, HDA PMID:14617066; ISM
- WRKY74 (WRKY DNA-binding protein 74): is active in, IBA | located in, IC PMID:10785665; IEA; ISM
- HAG2: located in, IDA PMID:17877703; IEA; ISM
- AT3G49020: located in, HDA PMID:14617066; ISM
- AT4G00990 (Transcription factor jumonji (jmjC) domain-containing protein): located in, IDA PMID:28650521; IDA PMID:34197643; IEA; ISM
- AT1G64680: located in, HDA PMID:28887381
- AT1G76880: located in, EXP PMID:29439132; IDA PMID:35038740; IEA; ISM
- BZIP34: is active in, IBA | located in, IDA PMID:17719007; IEA; ISM
- Hsp70-2: located in, IDA PMID:21418353; EXP PMID:28004282; IEA
- LHCB6: located in, HDA PMID:28887381
- CRT1: is active in, IBA | located in, IDA PMID:22555433; IDA PMID:23250427; IEA; ISM
- iqd21: located in, EXP PMID:28115582; IEA; ISM
- AT-HSFB2B: is active in, IBA | located in, IDA PMID:38870009; IEA; ISM
- AT2G27720: located in, HDA PMID:14617066
- AT3G03445: located in, IDA PMID:35693169
- AT1G49590: located in, EXP PMID:23524848; EXP PMID:25684655; IEA; ISM
- ICR1: is active in, IBA | located in, IDA PMID:19825600; IEA
- BEE1: is active in, IBA | located in, IDA PMID:23763263; IEA; ISM
- AT2G13150: is active in, IBA | located in, IDA PMID:25093810; IEA; ISM
- MYB14: located in, IDA PMID:24415840; IEA; ISM
- PYL4: is active in, IBA | located in, EXP PMID:25465408; ISS; IEA
- EMB3113: located in, HDA PMID:14617066
- BSH: is active in, IBA | located in, IDA PMID:10325430; IPI PMID:36471048; IEA; ISM
- PIP5K9 (phosphatidyl inositol monophosphate 5 kinase): located in, IDA PMID:17220200; IEA
- SAE2: located in, IDA PMID:23482370; IEA; ISM
- LOG3: is active in, IBA | located in, IDA PMID:19837870; IEA
- MBD8: located in, IDA PMID:14605234; IEA; ISM
- AT1G78170: located in, IDA PMID:36012319; IDA PMID:39838097; ISM
- HAM1: is active in, IBA | located in, IDA PMID:17877703; IEA; ISM
- AT1G67580: is active in, IDA PMID:34999895; IBA | located in, IDA PMID:25948280; IEA; ISM
- ILL5: located in, HDA PMID:28887381
- BRG3: located in, HDA PMID:14617066
- CPK16: is active in, IBA | located in, EXP PMID:21219905; IEA
- PnsB1: located in, HDA PMID:28887381
- ARR15: is active in, IBA | located in, IDA PMID:12354925; IDA PMID:18642946; IEA
- NET1B: located in, HDA PMID:14617066
- MBP1: located in, HDA PMID:14617066
- TCP11: is active in, IBA | located in, IDA PMID:19286557; IEA; ISM
- AT4G13040: is active in, IBA | located in, IDA PMID:24612849; IEA; ISM
- FLP: is active in, IBA | located in, IDA PMID:20675570; IEA; ISM
- AT3G11580: is active in, IBA | located in, IDA PMID:25783029; IEA; ISM
- HUB1: is active in, IBA | located in, IDA PMID:17329563; IDA PMID:19286969; IEA; ISM
- ETO1: is active in, IBA | located in, IDA PMID:38497551; ISM
- AT5G27700: located in, IDA PMID:29142022; IEA
- DEG9: located in, IDA PMID:27274065; IEA; ISM
- IAA8: is active in, IBA | located in, HDA PMID:15610358; IDA PMID:22912871; IEA; ISM | part of, IDA PMID:22912871
- WRKY17: is active in, IBA | located in, IC PMID:10785665; IEA; ISM
- MYB40 (myb domain protein 40): is active in, IBA | located in, IDA PMID:34778748; IEA; ISM
- TRN1: is active in, IBA | located in, IDA PMID:14756317
- CYCD4;2: is active in, IBA | located in, IDA PMID:20018602; ISM
- AT1G18020: located in, HDA PMID:28887381
- NIMIN1: is active in, IBA | located in, EXP PMID:11442055; HDA PMID:14617066; IEA; ISM
- RBK1 (ROP binding protein kinases 1): located in, IDA PMID:18088316; IEA; ISM
- NTF2B: located in, IDA PMID:16428596; HDA PMID:28887381; IEA
- BAM7: is active in, IBA | located in, IDA PMID:21487098
- AT5G67630 (P-loop containing nucleoside triphosphate hydrolases superfamily protein): located in, IDA PMID:40015274; IEA; ISM
- RPT6A: located in, TAS PMID:11742986; IEA; ISM
- EMB3105: located in, HDA PMID:28887381
- HB-2: is active in, IBA | located in, HDA PMID:15610358; IEA; ISM
- AT4G14350: located in, HDA PMID:15469496
- RABA1c: located in, HDA PMID:14617066
- SSP4b: located in, IDA PMID:20513350; IEA
- AT5G51340: located in, IDA PMID:28137757; IEA
- MYB108: is active in, IBA | located in, IDA PMID:20921156; IEA; ISM
- APC4: located in, IMP PMID:21910774; IEA; ISM
- AT1G33120: located in, HDA PMID:28887381
- AT1G48440: located in, HDA PMID:28887381
- NAC050: is active in, IBA | located in, IDA PMID:26617990; IEA; ISM
- AT5G58900: located in, IDA PMID:38687890; IEA; ISM
- PDE329: located in, HDA PMID:14617066
- SPL14: is active in, IBA | located in, IDA PMID:15703061; IEA; ISM
- AT3G11280: located in, IDA PMID:17081979; IEA; ISM
- AT4G35610 (zinc finger (C2H2 type) family protein): is active in, IBA | located in, HDA PMID:14617066; ISM
- GI: is active in, IBA | located in, IDA PMID:16006578; IDA PMID:19061637; IEA; ISM
- AT1G63360: located in, HDA PMID:28887381
- NPR3: is active in, IBA | located in, EXP PMID:17076807; IEA
- AT5G10390: is active in, IBA | located in, EXP PMID:25086063; IDA PMID:27207857; IEA; ISM
- NRB4: located in, IDA PMID:23064321; IPI with WRI1 PMID:27246098; IEA
- MYB54: is active in, IBA | located in, IDA PMID:18952777; IEA; ISM
- AT5G53270: is active in, IBA | located in, IDA PMID:25005920; IEA
- RSL1: is active in, IBA | located in, EXP PMID:17556585; EXP PMID:31988260; IEA; ISM
- AT2G30050: located in, IDA PMID:38139079
- PTAC14: is active in, IBA | located in, IDA PMID:35328480
- ATSK12 (Protein kinase superfamily protein): is active in, IBA | located in, IDA PMID:32582842; ISM
- PCNA1: located in, HDA PMID:15610358; ISS; IEA; ISM
- SEC3A: located in, HDA PMID:28887381
- AT5G47390: is active in, IBA | located in, IDA PMID:23888064; IDA PMID:24806884; IEA; ISM
- BOP1: is active in, IBA | located in, IDA PMID:20118228; IEA; ISM
- AT2G25690: located in, IDA PMID:29945970; IEA; ISM
- CPN60B: located in, HDA PMID:28887381
- AG: is active in, IBA | located in, IDA PMID:22238427; IEA; ISM
- BPM2: is active in, IBA | located in, IDA PMID:19843165; IDA PMID:22172674; IEA; ISM
- MYB68: located in, IDA PMID:33048399; IEA; ISM
- MYB115: is active in, IBA | located in, IDA PMID:27681170; IEA; ISM
- MYB46: is active in, IBA | located in, IDA PMID:16581911; IEA; ISM
- RR10: is active in, IBA | located in, IDA PMID:15173562; IEA
- CDPK2: is active in, IBA | located in, IDA PMID:23449501; IEA
- TOE3 (target of early activation tagged (EAT) 3): is active in, IBA | located in, IC PMID:10948255; TAS PMID:7919989; IEA; ISM
- AT1G18170: located in, HDA PMID:28887381
- TAP38: located in, HDA PMID:15610358
- NAP1;3: is active in, IBA | located in, IDA PMID:19228338; IEA; ISM
- AT3G53890 (Ribosomal protein S21e): located in, IDA PMID:29142022; IEA
- AT2G40260 (Homeodomain-like superfamily protein): located in, IDA PMID:36110041; IEA; ISM
- AHL18: is active in, IBA | located in, IDA PMID:32164240; ISS; IEA
- BIP2: is active in, IBA | located in, HDA PMID:14617066; IEA
- FH6 (formin homolog 6): located in, HDA PMID:15469496
- AT5G22090 (FAF-like protein (DUF3049)): is active in, IBA | located in, IDA PMID:29618630
- BT2: is active in, IBA | located in, IDA PMID:19054356; IEA; ISM
- AT5G10650: located in, IDA PMID:30573672; ISM
- AT2G18740 (Small nuclear ribonucleoprotein family protein): colocalizes with, IDA PMID:30696706 | located in, IEA; ISM
- DUF6: is active in, IBA | located in, IDA PMID:19795213; IEA; ISM
- DRT111 (D111/G-patch domain-containing protein): located in, HDA PMID:15610358; IDA PMID:28760995; IEA; ISM
- AT1G58983: located in, HDA PMID:28887381
- emb1644: located in, IDA PMID:23221597; IEA; ISM
- AT2G43630: located in, HDA PMID:14617066
- SMU1: located in, IDA PMID:19734266; IEA
- AT4G37180: is active in, IBA | located in, IDA PMID:26903506; IEA; ISM
- AT1G21500: located in, HDA PMID:28887381
- WIP3: is active in, IBA | located in, IDA PMID:20541552; IEA; ISM
- MYB17: located in, IDA PMID:19232308; EXP PMID:21750030; IEA; ISM
- TSL: is active in, IBA | located in, HDA PMID:15610358; TAS PMID:8252629; IDA PMID:9038200; IEA; 1 more
- PUB24: located in, IDA PMID:41137458; ISM
- NF-YC3: is active in, IBA | located in, HDA PMID:28887381; IEA; ISM
- AT3G55810: located in, IDA PMID:39367257
- AT4G10080: located in, IDA PMID:41977687; ISM
- NTF2A: located in, HDA PMID:15610358; IDA PMID:16428596; HDA PMID:28887381; IEA
- AT3G58000 (VQ motif-containing protein): is active in, IBA | located in, IDA PMID:38629459; ISS; IEA; ISM
- TOPP2: is active in, IBA | located in, EXP PMID:19329567; EXP PMID:21222654; IEA
- AT1G13190: located in, IDA PMID:41066534; ISM
- ARABIDILLO-2: is active in, IBA | located in, IDA PMID:16434475; IEA; ISM
- AT5G61390: located in, EXP PMID:25081480; IEA; ISM
- RAD23A: located in, IDA PMID:20086187; IEA; ISM
- AT3G58020: located in, HDA PMID:14617066
- EMB2804: is active in, IBA | located in, HDA PMID:14617066; HDA PMID:15469496
- HMGB5 (high mobility group B5): colocalizes with, IDA PMID:17114349 | is active in, IBA | located in, IDA PMID:20940346; IEA; ISM
- BZIP28: is active in, IBA | located in, IDA PMID:18156219; EXP PMID:18849477; EXP PMID:20876872; IEA; 1 more
- HDA14: located in, IDA PMID:22404109; IEA; ISM
- HSF1: is active in, IBA | located in, IDA PMID:19945192; IDA PMID:21931939; IEA; ISM
- ATARCA: is active in, IBA | located in, IDA PMID:21098678; IDA PMID:22068106; HDA PMID:28887381; IEA
- WRKY14: is active in, IBA | located in, IDA PMID:16581911; IDA PMID:36155833; IEA; ISM
- ARR3: is active in, IBA | located in, IDA PMID:18642946; IEA; ISM
- AT1G21080: located in, HDA PMID:28887381
- AT1G76110: is active in, IBA | located in, IDA PMID:19053246; IEA; ISM
- Haspin: is active in, IBA | located in, IDA PMID:21527018; IEA; ISM
- AT1G33600: located in, HDA PMID:28887381
- PRF3: located in, IDA PMID:11977080
- SNRK2.2: is active in, IBA | located in, IDA PMID:19880399; IEA
- AT2G38300: located in, IDA PMID:36110041; IEA; ISM
- NAC069: is active in, IBA | located in, IDA PMID:21450938; IEA; ISM
- AT3G13670: is active in, IBA | located in, IDA PMID:28790150
- AL3: is active in, IBA | located in, IDA PMID:19154204; IEA; ISM
- VAB1: located in, IDA PMID:17081979
- VEL3: located in, IDA PMID:37072400
- DRD1: is active in, IBA | located in, IDA PMID:16839878; IEA; ISM
- AT5G40800: located in, IDA PMID:27811239
- AT1G22510: located in, HDA PMID:28887381; ISM
- AT2G48160: is active in, IBA | located in, IDA PMID:25070081; IEA; ISM
- AT1G53885: located in, IDA PMID:24600465; IDA PMID:29945970; IEA
- UVI4-LIKE: is active in, IBA | located in, IDA PMID:22167058; IEA; ISM
- AT5G11410: located in, IDA PMID:30947022
- ARAC1: located in, HDA PMID:15469496
- AT3G05540: located in, EXP PMID:25566280; EXP PMID:26191065; EXP PMID:26237533; IEA
- AT4G23110: located in, IDA PMID:30597831; ISM
- AT1G57720: located in, HDA PMID:28887381
- PAPS3: is active in, IBA | located in, EXP PMID:19956626; IEA
- SUVH3: located in, IDA PMID:11691919; IEA; ISM
- AT3G44670: is active in, IDA PMID:33629456
- AT1G19130: located in, HDA PMID:28887381
- AT5G14610: located in, IDA PMID:30576513; ISM
- ATK1: located in, IDA PMID:8597656; ISM
- AT2G32060: located in, HDA PMID:14617066; ISM
- AT1G05120: is active in, IDA PMID:37628604; IBA | located in, ISM
- MAX2 (RNI-like superfamily protein): is active in, IBA | located in, IDA PMID:17346265; IEA
- EXO70C2: located in, IDA PMID:19895414; ISM
- NRPD1A: located in, IDA PMID:16140984; IDA PMID:16839879; IDA PMID:22302148; IEA; 1 more
- BRCA1: located in, IDA PMID:16957774; IEA; ISM
- ATCSA-1 (Transducin/WD40 repeat-like superfamily protein): located in, IDA PMID:20128879; IEA; ISM
- NF-YA2 (nuclear factor Y, subunit A2): located in, IDA PMID:25490919; IEA; ISM
- AT1G54410: is active in, IBA | located in, IDA; HDA PMID:28887381; IEA
- CAB2: located in, HDA PMID:28887381
- AT1G33110: located in, HDA PMID:28887381
- PP2-B11: located in, HDA PMID:14617066; IEA
- AT5G64220: is active in, IBA | located in, IDA PMID:19245862; IDA PMID:28351986; IEA
- PUB9: is active in, IBA | located in, IDA PMID:18552232; IDA PMID:24965176; IEA; ISM
- AT5G51190 (Integrase-type DNA-binding superfamily protein): is active in, IBA | located in, IDA PMID:32185689; IEA; ISM
- ANT: is active in, IBA | located in, IC PMID:10948255; IDA PMID:11058102; IEA; ISM
- PSAK (photosystem I subunit K): located in, HDA PMID:28887381
- AT2G17190 (ubiquitin family protein): located in, IDA PMID:23336935; IEA
- WRKY53: is active in, IBA | located in, IDA PMID:17369373; IDA PMID:20409006; IEA; ISM
- LSU3: is active in, IBA | located in, IDA PMID:36769138
- ERD10: located in, HDA PMID:28887381; ISM; ISS PMID:16487487
- MAGO: located in, EXP PMID:26867216; IEA; ISM
- AT3G53600: located in, IDA PMID:28586434; IEA; ISM
- FKBP53: located in, IDA PMID:20142844; IEA; ISM
- HD1 (histone deacetylase 1): located in, IDA PMID:15749761; EXP PMID:16699543; IDA PMID:16763149; IDA PMID:22381007; 3 more
- GSTU20 (glutathione S-transferase TAU 20): located in, IDA PMID:17220357; IEA
- FAR1: located in, IDA PMID:10444599; IDA PMID:18715961; IEA; ISM
- ROF1: located in, IDA PMID:19366428; IEA; ISM
- SCR: is active in, IBA | located in, IDA PMID:15314023; IDA PMID:26494755; IEA; ISM
- WRKY7 (WRKY DNA-binding protein 7): is active in, IBA | located in, IC PMID:10785665; IEA; ISM
- GOX1: located in, HDA PMID:14617066
- S6K2 (serine/threonine protein kinase 2): located in, IDA PMID:16377759; IEA
- HDG11: is active in, IBA | located in, IDA PMID:18451323; IEA; ISM
- AT4G30940: located in, IDA PMID:38213026; ISM
- SOB3 (Putative AT-hook DNA-binding family protein): is active in, IDA PMID:41779129; IBA | located in, IDA PMID:18088311; IDA PMID:24218605; IEA
- AtS40-3: is active in, IBA | located in, IDA PMID:20238146; IDA PMID:36044943; IEA; ISM
- ALC: is active in, IBA | located in, IDA PMID:21801252; IEA; ISM; ISS PMID:11747817
- PFD5: located in, IDA PMID:23583555; IEA
- TTL: located in, IDA PMID:22991160; IEA; ISM
- SUVR2: located in, IDA PMID:25420628; IEA; ISM
- STY2: is active in, IBA | located in, ISS; IEA; ISM; ISS PMID:12361963
- BZIP60 (basic region/leucine zipper motif 60): located in, IDA PMID:15781873; IDA PMID:19017746; IEA; ISM
- NAP1;4: is active in, IBA | located in, IDA PMID:19228338; IEA; ISM
- AT4G05170 (basic helix-loop-helix (bHLH) DNA-binding superfamily protein): is active in, IBA | located in, IDA PMID:16581911; IEA; ISM
- AT2G22200: is active in, IBA | located in, IC PMID:9192694; IEA; ISM
- SCI1: is active in, IBA | located in, IDA PMID:25443839; IEA; ISM
- MYBC1: is active in, IBA | located in, IDA PMID:20331973; IEA; ISM
- NAC076: is active in, IBA | located in, IDA PMID:16581911; ISS; IEA; ISM
- GRF11: located in, HDA PMID:28887381; ISS; IEA
- AT5G53480: is active in, IBA | located in, IDA PMID:23582042; IEA
- AT1G22430: located in, HDA PMID:28887381
- PRF4: located in, HDA PMID:15469496
- AT1G68200: located in, EXP PMID:35139225; IEA; ISM
- AT1G12530: located in, IDA PMID:23690534; ISM
- EIN3: is active in, IBA | located in, TAS PMID:12606727; IDA PMID:9215635; TAS PMID:9215635; IEA; 1 more
- MIPS1: located in, EXP PMID:19812700; IEA
- AT2G32140: is active in, IBA | located in, IDA PMID:38480885
- LOG7: is active in, IBA | located in, IDA PMID:19837870; IEA
- AT5G62240: located in, IDA PMID:32235723; ISM
- MBD10: is active in, IBA | located in, IDA PMID:19061642; IEA; ISM
- SPT16: located in, IDA PMID:15546350; IEA; ISM
- ASY3: is active in, IBA | located in, EXP PMID:22319460; IEA; ISM
- U1-70K: located in, IDA PMID:15133128; ISM
- E2F1: located in, IDA PMID:16514015; IEA; ISM
- GNC: is active in, IBA | located in, IMP PMID:22811435; IEA; ISM
- AT2G41730: located in, IDA PMID:21443605; IDA PMID:34315597; ISM
- ACT3: located in, HDA PMID:14617066
- ICK6: is active in, IBA | located in, IDA PMID:20018602; IEA; ISM
- AT1G65820: located in, HDA PMID:28887381
- AT1G60750 (NAD(P)-linked oxidoreductase superfamily protein): located in, HDA PMID:28887381
- AT4G11040: located in, IDA PMID:25415980; ISM
- CER2: located in, IDA PMID:9390429; IEA; ISM
- SYP112: located in, HDA PMID:14617066
- AT5G08520: is active in, IBA | located in, IDA PMID:26243618; IEA; ISM
- RUB1: is active in, IBA | located in, HDA PMID:28887381; IEA
- GL2: is active in, IBA | located in, IDA PMID:16581911; EXP PMID:28526410; IEA; ISM
- AT1G59710: located in, HDA PMID:28887381; ISM
- ARIA (ARM repeat protein interacting with ABF2): is active in, IBA | located in, IDA PMID:15516505; IEA; ISM
- AT3G24420: located in, IDA PMID:28970845
- GAMMA-H2AX (gamma histone ): is active in, IBA | located in, IDA PMID:17785529; HDA PMID:28887381; IEA; ISM
- PAB8: is active in, IBA | located in, HDA PMID:28887381; IEA
- AT1G31440 (SH3 domain-containing protein): located in, HDA PMID:28887381; ISM
- FHL (far-red-elongated hypocotyl1-like protein): located in, IDA PMID:11711433; IDA PMID:21884939; IEA; ISM
- RPN5B: located in, TAS PMID:11742986; IDA PMID:19252082; IEA; ISM
- AT5G57790: is active in, IBA | located in, IDA PMID:25693728
- ITPK1: is active in, IPI with TIR1 PMID:36124979
- AT1G74940: located in, IDA PMID:24600465; IEA
- AT1G62310: located in, IDA PMID:32445267; IEA; ISM
- KAN: is active in, IBA | located in, IDA PMID:11395775; IEA; ISM; ISS PMID:11395775
- AT5G48560 (basic helix-loop-helix (bHLH) DNA-binding superfamily protein): is active in, IBA | located in, IDA PMID:21124849; IEA; ISM
- EMB1144 (chorismate synthase, putative / 5-enolpyruvylshikimate-3-phosphate phospholyase): located in, HDA PMID:28887381
- PSAF (photosystem I subunit F): located in, HDA PMID:28887381
- TMT1 (tonoplast monosaccharide transporter1): located in, HDA PMID:28887381
- SDH5 (succinate dehydrogenase 5): located in, HDA PMID:14617066; HDA PMID:28887381
- AT2G45850: is active in, IBA | located in, HDA PMID:15610358; ISS; IEA; ISM
- EBF2: located in, TAS PMID:14675532; IDA PMID:14675533; IEA
- UBP5: is active in, IDA PMID:38253560 | located in, ISM; ISS PMID:10898935
- AT1G20810: located in, HDA PMID:28887381
- AT1G28070: located in, IDA PMID:39838097; ISM
- DRT112: located in, HDA PMID:28887381
- RPL: is active in, IBA | located in, IDA PMID:15019989; IEA; ISM
- PP2CG1: located in, IDA PMID:22627139; IEA
- CRY2 (cryptochrome 2): is active in, IBA | located in, IDA PMID:10476076; EXP PMID:17438275; IDA PMID:18988809; EXP PMID:20624951; 7 more
- AT5G45630: is active in, IBA | located in, IDA PMID:36044943; ISM
- BZO2H1: is active in, IBA | located in, IDA PMID:16957775; IEA; ISM
- COX6B (cytochrome C oxidase 6B): located in, HDA PMID:28887381
- AT5G19680: located in, IDA PMID:32948668; ISM
- AT5G60800: is active in, IBA | located in, IDA PMID:25913773; IEA
- AT1G13350: located in, HDA PMID:14617066; HDA PMID:15469496; IEA; ISM
- JMJ14 (JUMONJI 14): is active in, IBA | located in, IDA PMID:26617990; EXP PMID:27792779; IEA; ISM
- AT5G01380: located in, IDA PMID:15044016; IEA; ISM
- La1: is active in, IBA | located in, IDA PMID:30576513; IEA; ISM
- AT1G18270: is active in, IBA | located in, HDA PMID:14617066; ISM
- delta-ADR: located in, HDA PMID:28887381
- AT1G09060 (JmjC domain protein JMJ24): located in, IDA PMID:26119694; IDA PMID:26979329; IEA; ISM
- AT1G15930: located in, HDA PMID:28887381
- CIP7: located in, IDA PMID:9668129; IEA
- PHB: is active in, IBA | located in, IDA PMID:16581911; IEA; ISM
- AT1G10390: located in, IDA PMID:26989173; ISM
- AT5G47970: located in, HDA PMID:15469496
- TUA1: located in, HDA PMID:28887381; ISM
- VND7: is active in, IBA | located in, IDA PMID:16103214; IDA PMID:16581911; IDA PMID:18445131; IEA; 1 more
- MET18: located in, EXP PMID:23104832; IEA; ISM
- SMZ (Integrase-type DNA-binding superfamily protein): is active in, IBA | located in, IC PMID:10948255; TAS PMID:7919989; IEA; ISM
- HDA6: located in, IDA PMID:16648464; IDA PMID:21398257; EXP PMID:23271976; IEA; 1 more
- HAI2: is active in, IBA | located in, EXP PMID:22404835; IEA
- CYCH;1: is active in, IBA | located in, IDA PMID:16856985; IDA PMID:23656895; IEA; ISM
- REF6: is active in, IBA | located in, IDA PMID:15377760; EXP PMID:27111034; IEA; ISM
- CPSF73-I: located in, IDA PMID:16897494; IDA PMID:19573236; IEA; ISM
- SYN2: located in, IEA; ISM; ISS PMID:11410371
- SAP: located in, IDA PMID:27048938; IEA; ISM
- RAD52-1: is active in, IBA | located in, IDA PMID:22202891; IEA
- AT1G77840: located in, HDA PMID:15610358; ISM
- BBX32 (B-box 32): is active in, IBA | located in, IDA PMID:21700722; ISS; IEA
- AT5G10010: located in, EXP PMID:23408827; EXP PMID:25329561; IEA
- bZIP19: is active in, IBA | located in, IDA PMID:26306426; IEA; ISM
- EMB140: is active in, IBA | located in, IDA PMID:34449907; IEA; ISM
- AT1G51650: located in, HDA PMID:28887381
- EB1C: located in, HDA PMID:15469496; IEA
- WRKY30: is active in, IBA | located in, IDA PMID:21443605; IEA; ISM
- RPL10B: located in, IDA PMID:23886624
- MYB94: located in, IDA PMID:25305760; IEA; ISM
- NIMIN-2: located in, EXP PMID:11442055; IEA; ISM
- AER: located in, IDA PMID:16299173
- AGL24: is active in, IBA | located in, IDA PMID:12881501; IDA PMID:18466303; IEA; ISM
- HSF A4A: is active in, IBA | located in, IDA PMID:24676858; IEA; ISM
- FT (PEBP (phosphatidylethanolamine-binding protein) family protein): located in, IDA PMID:16099979; EXP PMID:22529749; IEA
- HUA1: located in, TAS PMID:11595801; IDA PMID:12530963; ISM
- RBR1: located in, IDA PMID:20683442; IEA; ISM
- OTS2: is active in, IBA | located in, IDA PMID:18849491; IEA; ISM
- EVE1 (ubiquitin family protein): located in, IDA PMID:21624980; IEA
- AT4G34660: located in, IDA PMID:29511054
- AT3G52250: located in, IDA PMID:32732349; IEA; ISM
- ARR6: is active in, IBA | located in, IDA PMID:18642946; IEA
- AT1G13940: is active in, IDA PMID:40295864 | located in, ISM
- G-TMT: located in, HDA PMID:28887381
- LBD15: is active in, IBA | located in, IDA PMID:20306306; ISM
- AT4G29920: is active in, IBA | located in, IDA PMID:26603028; IEA
- MEE34: located in, TAS PMID:11742986
- IQD18: located in, EXP PMID:28115582; IEA; ISM
- ATDOF4.2: is active in, IBA | located in, IDA PMID:23095045; IEA; ISM
- E1 ALPHA: located in, HDA PMID:28887381
- SPX2: located in, IDA PMID:18315545; IEA
- J20: located in, IDA PMID:20205940
- AT5G18900: located in, HDA PMID:15610358
- HMGB2: is active in, IBA | located in, IDA PMID:20940346; HDA PMID:28887381; IEA; ISM
- AT5G11460: located in, IDA PMID:29406622; IEA
- SYP51: located in, HDA PMID:28887381
- LIG1: is active in, IBA | located in, IDA PMID:16790030; IEA; ISM
- AT3G59780: located in, HDA PMID:14617066
- TL29 (ascorbate peroxidase 4): located in, HDA PMID:15610358
- ARF2: is active in, IBA | located in, IDA PMID:21831209; IDA PMID:27895227; IEA; ISM
- AT1G53190 (RING/U-box superfamily protein): located in, IDA PMID:28100709
- NTT: is active in, IBA | located in, IDA PMID:20541552; EXP PMID:23515580; EXP PMID:25039392; IEA; 1 more
- PDH-E1 BETA: located in, HDA PMID:28887381
- THFS: located in, HDA PMID:28887381
- AT3G45260: is active in, IBA | located in, IDA PMID:24821766; IDA PMID:25829440; IPI with JKD PMID:25829440; IEA; 1 more
- AT4G20030 (RNA-binding (RRM/RBD/RNP motifs) family protein): located in, HDA PMID:14617066; IEA
- SMU2: is active in, IBA | located in, IDA PMID:19734266; IEA; ISM
- FLR1: located in, IDA; IEA
- AT1G54010: located in, HDA PMID:28887381
- AT4G24820: is active in, IBA | located in, TAS PMID:11742986
- AT2G43370: located in, HDA PMID:15610358; IDA PMID:15987817; ISM
- AT5G13590: is active in, IBA | located in, IDA PMID:38750356; ISM
- RAP2.10: is active in, IBA | located in, IDA PMID:40265976; IEA; ISM
- SCL8 (SCARECROW-like 8): is active in, IBA | located in, HDA PMID:15610358; IEA; ISM
- CML38: located in, IDA PMID:34618046; ISM
- AT1G03920: is active in, IDA PMID:33215783
- KNAT5: is active in, IBA | located in, IDA PMID:16463096; IEA; ISM
- AT1G22330: located in, HDA PMID:28887381; ISM
- AT2G35900: located in, HDA PMID:14617066; ISM
- RS41 (RNA-binding (RRM/RBD/RNP motifs) family protein): located in, EXP PMID:24146632; EXP PMID:26227967; IEA; ISM
- PTAC12: located in, IDA PMID:20603003; IDA PMID:22895253; IDA PMID:35328480; IEA; 1 more
- EXO70A1: located in, IDA PMID:19895414
- ERF3: is active in, IBA | located in, IC PMID:10715325; IEA; ISM
- AT3G02280: located in, IDA PMID:20406405; IEA
- GH3.17: located in, HDA PMID:15610358; ISM
- PP2A-4: is active in, IBA | located in, HDA PMID:15469496; HDA PMID:15610358
- AT1G17490: located in, HDA PMID:28887381; ISM
- UCNL: is active in, IBA | located in, EXP PMID:22927420; IEA; ISM
- NAC004: is active in, IBA | located in, IDA PMID:42177619; IEA; ISM
- GRF2: located in, IDA PMID:26645252; IEA; ISM; ISS PMID:12974814 | is active in, IBA
- MYB31 (myb domain protein 31): located in, IDA PMID:35781548; IEA; ISM
- AT4G38495: located in, IDA PMID:31418686; IEA; ISM
- bZIP6: is active in, IBA | located in, IDA PMID:16581911; IEA; ISM
- AT4G39780: is active in, IBA | located in, IC PMID:9192694; IEA; ISM
- TERT: located in, IDA PMID:25937286; IEA; ISM
- UGT74B1: located in, HDA PMID:28887381; ISM
- PRF5: located in, HDA PMID:15469496
- TLP8: located in, IDA PMID:22751378; ISM
- AT5G07980: located in, IPI PMID:36471048; ISM
- AT3G07170: located in, IDA PMID:30576513
- ATB' BETA: located in, IDA PMID:26517938; IEA; ISM
- DJ1A (Class I glutamine amidotransferase-like superfamily protein): located in, IDA PMID:20406884; IEA
- AE7: located in, EXP PMID:23104832; IEA; ISM
- cICDH: located in, HDA PMID:28887381
- AT1G54520: located in, HDA PMID:28887381
- MCD1 (multiple chloroplast division site 1): located in, HDA PMID:28887381; ISM
- AT4G34270: located in, IDA PMID:29602224; ISM
- SGT1B: is active in, IBA | located in, IDA PMID:18065690; IEA; ISM
- U1A (spliceosomal protein U1A): located in, HDA PMID:15610358; ISM
- ckl4: is active in, IBA | located in, IDA PMID:16126836; IDA PMID:23897926; IEA
- CSLE1: located in, HDA PMID:28887381
- SEF: located in, IDA PMID:17470967; IEA; ISM
- APK2A: located in, EXP PMID:21219905; IEA
- PAPS1: is active in, IBA | located in, IDA PMID:15297145; IDA PMID:19956626; IEA; ISM
- AT3G05545: located in, IDA PMID:35819066; ISM
- MPK4: is active in, IBA | located in, HDA PMID:15610358; IDA PMID:15990873; IDA PMID:21098735; IEA
- TOPP7: is active in, IBA | located in, EXP PMID:19329567; IEA
- AT5G56960: is active in, IBA | located in, IDA PMID:37804093; IEA; ISM
- AT4G20350: is active in, IBA | located in, IDA PMID:32933187; IEA; ISM
- AT5G11400: located in, EXP PMID:31829135; IEA
- BBX28: is active in, IBA | located in, IDA PMID:30099385; IDA PMID:33082412; ISM
- ZTL: is active in, IBA | located in, IDA PMID:10998191; TAS PMID:10998191; IEA; ISM
- MYB93: located in, IDA PMID:24902892; IEA; ISM
- AT3G52561: located in, IDA PMID:39838097; ISM
- ZYP1a: is active in, IBA | located in, HDA PMID:28887381; IEA
- AT5G01780 (2-oxoglutarate-dependent dioxygenase family protein): located in, IDA PMID:38432357; IEA; ISM
- ATC: is active in, IBA | located in, IDA PMID:22702636
- LFY: located in, TAS PMID:9596637; IEA; ISM
- AT1G72570: is active in, IBA | located in, IC PMID:10948255; IEA; ISM
- AT1G23100: located in, HDA PMID:28887381
